Gene list: PPP6R3
Species: Homo sapiens
Database: Harmonizome dataset NURSA Protein-Protein Interactions
Description: protein phosphatase 6, regulatory subunit 3. Protein phosphatase regulatory subunits, such as SAPS3, modulate the activity of protein phosphatase catalytic subunits by restricting substrate specificity, recruiting substrates, and determining the intracellular localization of the holoenzyme. SAPS3 is a regulatory subunit for the protein phosphatase-6 catalytic subunit (PPP6C; MIM 612725) (Stefansson and Brautigan, 2006 [PubMed 16769727]).[supplied by OMIM, Nov 2010] (NCBI Entrez Gene Database, 55291)
Link: http://www.ncbi.nlm.nih.gov/gene/55291
Set type: interacting protein
Association: protein-protein associations by co-occurrence of proteins in complexes recovered using IP-MS
Measurement: protein complex by immuno-precipitation followed by mass spectrometry

Genes (5):
PPP6C, ANKRD28, ANKRD52, PPP6R1, PPP6R2
